# protein-DNA complex assembly (GO:0065004)

Organism: Caenorhabditis elegans
Source: WormEnrichr library GO Biological Process AutoRIF
Set type: genes linked to the term through PubMed papers that mention both

Genes (68):
- air-2 (Aurora/IPL1-related protein kinase 2)
- ajm-1 (Apical junction molecule;Apical junction molecule ajm-1)
- ast-1 (Transcription factor ast-1)
- athp-2 (Bromodomain adjacent to zinc finger domain protein 1A)
- atx-2 (Ataxin-2 homolog;Sm domain-containing protein)
- ced-10 (Ras-related protein ced-10)
- ceh-32 (Homeobox protein ceh-32)
- che-13 (Intraflagellar transport protein che-13)
- coh-3 (Rad21/Rec8-like protein C-terminal eukaryotic domain-containing protein)
- coh-4 (Rad21/Rec8-like protein C-terminal eukaryotic domain-containing protein)
- cra-1 (N-terminal acetyltransferase B complex subunit NAA25 homolog)
- cul-4 (Cullin-4)
- cya-2 (Cyclin-like domain-containing protein)
- cyb-3 (G2/mitotic-specific cyclin-B3)
- daf-10 (Intraflagellar transport protein 122 homolog)
- daf-19 (RFX-like transcription factor daf-19)
- dhc-1 (Dynein heavy chain, cytoplasmic)
- dog-1 (Helicase ATP-binding domain-containing protein)
- egl-38 (Paired box protein 5 homolog)
- emb-30 (Abnormal embryogenesis protein 30)
- erm-1 (Moesin/ezrin/radixin homolog 1)
- fzy-1 (WD repeat-containing protein fzy-1)
- gld-1 (Female germline-specific tumor suppressor gld-1)
- gmn-1 (Geminin homolog)
- gsp-1 (Serine/threonine-protein phosphatase PP1-alpha)
- gsp-2 (Serine/threonine-protein phosphatase PP1-beta)
- ham-3 (SWI/SNF chromatin-remodeling accessory subunit 1)
- hcp-3 (Histone H3-like centromeric protein hcp-3)
- him-10 (Kinetochore protein Nuf2 homolog)
- him-3 (HORMA domain-containing protein)
- htp-3 (HORMA domain-containing protein)
- ify-1 (Securin-like protein)
- igdb-2 (Ig-like and fibronectin type-III domain-containing protein 2)
- knl-1 (Outer kinetochore KNL1 complex subunit knl-1)
- lab-1 (Long arms of the bivalent protein 1)
- let-413 (PDZ domain-containing protein;Protein Scribble homolog let-413)
- lig-4 (DNA ligase IV)
- lin-12 (lin-12/Notch intracellular domain)
- mdf-1 (uncharacterized protein)
- mdf-2 (HORMA domain-containing protein;Mitotic spindle assembly checkpoint protein MAD2A)
- mdt-29 (Mediator of RNA polymerase II transcription subunit 29)
- mel-28 (Protein mel-28)
- msh-5 (MutS protein homolog 5)
- mus-101 (BRCT domain-containing protein)
- mys-1 (Histone acetyltransferase Tip60 homolog)
- osm-5 (Intraflagellar transport protein 88 homolog)
- osm-6 (Intraflagellar transport protein 52 C-terminal domain-containing protein)
- rad-23 (UV excision repair protein RAD23)
- rad-51 (DNA repair protein RAD51 homolog)
- rec-8 (Meiotic recombination protein rec-8)
- rfs-1 (RAD51-like protein 1)
- sao-1 (GYF domain-containing protein;Suppressor of aph-1)
- sel-12 (Presenilin sel-12)
- sel-7 (Putative transcription factor sel-7)
- sel-8 (Protein lag-3)
- sep-1 (Separin homolog sep-1)
- sfa-1 (Branchpoint-bridging protein)
- smc-3 (Structural maintenance of chromosomes protein 3)
- smo-1 (Small ubiquitin-related modifier)
- spo-11 (DNA topoisomerase (ATP-hydrolyzing);Meiotic recombination protein spo-11)
- such-1 (Suppressor of spindle checkpoint defect 1)
- swsn-2.2 (SWI/SNF chromatin-remodeling accessory subunit 2)
- syp-1 (uncharacterized protein)
- syp-2 (Biogenesis of lysosome-related organelles complex 1 subunit 1)
- syp-3 (Synaptonemal complex protein 3)
- uaf-2 (RNA-binding protein;Splicing factor U2AF 35 kDa subunit)
- wago-4 (Argonaute protein wago-4)
- zen-4 (Kinesin-like protein)
